# autoinflammatory

Organism: Homo sapiens
Source: Harmonizome dataset GeneRIF Biological Term Annotations
Set type: biological term
Association: gene-biological term associations from literature-supported statements describing functions of genes
Measurement: association by literature curation

Genes (17):
- IL1B (interleukin 1 beta)
- STING1 (stimulator of interferon response cGAMP interactor 1)
- MEFV (MEFV innate immunity regulator, pyrin)
- NOD2 (nucleotide binding oligomerization domain containing 2)
- IL1RN (interleukin 1 receptor antagonist)
- NLRP1 (NLR family pyrin domain containing 1)
- IL6 (interleukin 6)
- IL33 (interleukin 33)
- IL1A (interleukin 1 alpha)
- NLRP12 (NLR family pyrin domain containing 12)
- TNFRSF1A (TNF receptor superfamily member 1A)
- PSTPIP1 (proline-serine-threonine phosphatase interacting protein 1)
- INS (insulin)
- SAA1 (serum amyloid A1)
- IL33R (interleukin 33 receptor)
- PSMB8 (proteasome 20S subunit beta 8)
- NLRP3 (NLR family pyrin domain containing 3)
